Organism: Homo sapiens
Source: Gene Ontology annotations
Aspect: molecular function
Evidence codes: EXP inferred from experiment; IBA biological aspect of ancestor; IDA direct assay; IEA electronic annotation; TAS traceable author statement

Genes annotated directly (1):
- MGAT1: enables, IDA PMID:1702225; EXP PMID:36280670; TAS; IEA; 1 more

GO term: alpha-1,3-mannosylglycoprotein 2-beta-N-acetylglucosaminyltransferase activity
Catalysis of the reaction: 3-(alpha-D-mannosyl)-beta-D-mannosyl-R + UDP-N-acetyl-alpha-D-glucosamine = 3-(2-[N-acetyl-beta-D-glucosaminyl]-alpha-D-mannosyl)-beta-D-mannosyl-R + H+ + UDP.
Identifier: GO:0003827
Synonyms: alpha-1,3-mannosylglycoprotein beta-1,2-N-acetylglucosaminyltransferase activity
Parent terms: is a acetylglucosaminyltransferase activity; is a catalytic activity, acting on a glycoprotein
